Organism: Homo sapiens
Source: Harmonizome dataset Pathway Commons Protein-Protein Interactions
Set type: interacting protein
Association: protein-protein associations from low-throughput or high-throughput protein-protein interaction data
Measurement: association by data aggregation

Genes (1309):
AARS1 ABAT ABCD1 ABCE1 ABCF1 ABCF2 ACAA1 ACACA ACAD9 ACADVL ACAT1 ACBD5 ACLY ACO2 ACOT13 ACOT8 ACP1 ACSL3 ACSL4 ACSL5 ACSM3 ACSS2 ACTA2 ACTB ACTBL2
ACTC1 ACTG1 ACTG2 ACTN1 ACTN2 ACTN3 ACTN4 ACTR1A ACTR3 ADAMTSL4 ADAP1 ADD1 ADD3 ADK AFDN AFG3L2 AGFG1 AGPAT5 AGPS AGR2 AHCY AHNAK AIMP1 AIMP2 AIP
AK2 AKR1C1 AKR7A2 AKT1 ALAD ALDH18A1 ALDH1B1 ALDH1L2 ALDH2 ALDOA ALDOC ALYREF ANKHD1 ANKRD17 ANP32A ANP32B ANPEP ANXA1 ANXA11 ANXA2 ANXA4 ANXA6 ANXA7 AP1B1 AP2A1
AP2A2 AP2B1 AP2M1 AP2S1 AP3B1 AP3D1 AP3S1 APEH APEX1 APOBEC3C APOE APOL2 APP APRT ARCN1 ARF1 ARF3 ARF4 ARF5 ARF6 ARFGEF2 ARHGAP1 ARHGAP4 ARHGAP8 ARHGDIB
ARHGEF1 ARHGEF2 ARHGEF7 ARL1 ARL2 ARPC3 ARPC4 ARRB1 ASAH1 ASNS ATAD1 ATAD3A ATAD3C ATG7 ATIC ATL3 ATN1 ATP1A1 ATP1A2 ATP1A3 ATP1A4 ATP2A1 ATP2A2 ATP2A3 ATP2B1
ATP2B2 ATP2B3 ATP2B4 ATP4A ATP5F1A ATP5F1B ATP5F1C ATP5ME ATP5PO ATP6V1A ATP6V1B2 ATP6V1H ATXN10 ATXN2L B3GAT3 BABAM2 BAG2 BAG6 BMP2K BOLA2 BPNT1 BROX BUB3 BYSL BZW1
BZW2 C11orf58 C1QBP CACYBP CAD CAMK2D CAND1 CANX CAP1 CAPG CAPN1 CAPN2 CAPNS1 CAPZA1 CAPZA2 CAPZB CARD9 CARS1 CASP3 CAT CBL CBS CBX3 CCDC22 CCT2
CCT3 CCT4 CCT5 CCT6A CCT7 CCT8 CD2AP CD9 CDC37 CDC42 CDC42BPB CDC5L CDC73 CDH1 CDK1 CDK2 CDK5 CELF2 CES2 CFL1 CHCHD3 CHD4 CHI3L1 CHMP2A CHMP4B
CIRBP CKAP4 CKAP5 CLGN CLIC1 CLIC2 CLIC5 CLINT1 CLNS1A CLTA CLTB CLTC CLTCL1 CNBP CNDP2 CNN2 CNOT1 CNOT10 CNOT11 CNOT3 CNOT9 COASY COG1 COG4 COG6
COLGALT1 COMT COPA COPB1 COPB2 COPE COPG1 COPG2 COPS2 COPS3 COPS4 COPS5 COPS6 COPS7A COPS7B COPS8 COPZ1 CORO1B CORO1C CORO7 CPNE1 CPSF6 CPSF7 CPT1A CRKL
CS CSDE1 CSE1L CSNK1A1 CSNK2A1 CSNK2B CST4 CSTF3 CTNNB1 CTNND1 CTPS1 CTPS2 CTSD CTSH CTTN CUL2 CUL3 CUL4A CUL4B CYCS CYFIP1 CYFIP2 CYRIA CYRIB CYTH1
CYTH2 CYTH3 DAB2 DAGLB DARS1 DAZAP1 DCPH1 DCTN2 DDB1 DDOST DDX1 DDX17 DDX18 DDX21 DDX23 DDX39B DDX3X DDX42 DDX47 DDX5 DDX6 DECR1 DHCR24 DHCR7 DHX15
DHX29 DHX30 DHX9 DIAPH1 DIMT1 DLD DLST DMWD DNAAF5 DNAJA1 DNAJA2 DNAJB1 DNAJC7 DNAJC9 DNM1 DNM1L DNM2 DNM3 DOCK1 DOCK5 DOCK8 DPYSL2 DRG1 DSP DSTN
DTD1 DTYMK DUSP23 DYNC1H1 DYNC1I2 DYNC1LI2 EBNA1BP2 ECPAS EDC4 EEF1A1 EEF1A2 EEF1B2 EEF1D EEF1E1 EEF1G EEF2 EFHD2 EFTUD2 EGFR EHD1 EHD4 EIF2S1 EIF2S3 EIF3A EIF3B
EIF3D EIF3E EIF3F EIF3H EIF3I EIF3K EIF3L EIF4A1 EIF4A2 EIF4E EIF4G1 EIF4G2 EIF4G3 EIF4H EIF5 EIF5B ELAVL1 ELMO1 ELMO2 EMD EMG1 ENO1 EPB41 EPB41L2 EPCAM
EPN1 EPRS1 EPS15 ERAP1 ERGIC3 ERLIN1 ERLIN2 ESD ESYT1 ESYT2 ETF1 ETFA ETHE1 EXOC4 EXOC5 EZR FAF2 FANCD2 FANCI FAR1 FAR2 FARSB FASN FAU FBL
FBXO6 FDFT1 FEN1 FERMT2 FERMT3 FIG4 FIS1 FKBP1A FKBP4 FKBP8 FLNA FLNB FLNC FLOT1 FLOT2 FN1 FNTA FNTB FSCN1 FUBP1 FUBP3 FUS G3BP1 G6PD GALE
GALK1 GANAB GAPDH GAR1 GARS1 GART GBE1 GCN1 GDI1 GDI2 GET3 GFPT1 GFPT2 GLMN GLRX3 GLUD1 GMPS GNA12 GNA13 GNAI2 GNAI3 GNAL GNAO1 GNAS GNAT3
GNB1L GNE GNPAT GOT1 GPA33 GPI GPN1 GRB2 GRK2 GRK3 GSN GSTK1 GSTO1 GSTP1 GTF2B GTF3C4 GTPBP4 H1-10 H1-4 H1-5 H2AC1 H2AZ2 H2BC11 H2BC12L H2BC13
H3-4 H4C6 HADHA HADHB HARS1 HAT1 HBA2 HBE1 HBG1 HBG2 HBZ HDAC1 HDAC6 HDHD5 HEATR1 HEATR3 HEBP2 HIP1R HK2 HLA-A HLA-B HLA-H HMGA1 HMGB1 HMGB2
HNRNPA0 HNRNPA1 HNRNPA2B1 HNRNPA3 HNRNPAB HNRNPC HNRNPD HNRNPDL HNRNPF HNRNPH1 HNRNPH2 HNRNPH3 HNRNPK HNRNPL HNRNPM HNRNPR HNRNPU HP1BP3 HSD17B10 HSD17B4 HSDL2 HSP90AA1 HSP90AA2P HSP90AA4P HSP90AB1
HSP90AB2P HSP90AB4P HSP90B1 HSPA1B HSPA5 HSPA8 HSPA9 HSPB1 HSPD1 HSPE1 HSPG2 HSPH1 HUWE1 HYOU1 IARS1 IDH1 IDH2 IDI1 IGF2BP1 IGF2BP2 IGF2BP3 IGF2R IGHG1 IKBIP IKBKB
IKBKE IKBKG ILF2 ILF3 ILK ILKAP IMMT IMPDH2 INPP4B INPPL1 IPO4 IPO5 IPO7 IPO8 IPO9 IQGAP1 IQGAP2 IQGAP3 IST1 ITGA4 ITGA5 ITGA6 ITGAV ITGB1 ITGB2
ITGB4 JUP KANK2 KARS1 KCTD12 KHSRP KIDINS220 KIF2C KIF5A KIF5B KIF5C KLC1 KLC4 KNTC1 KPNA2 KPNB1 KRAS KRT1 KRT10 KRT16 KRT18 KRT19 KRT2 KRT31 KRT5
KRT6A KRT77 KRT8 KRT9 KRTAP4-12 KTN1 KYNU LANCL1 LAP3 LARP1 LARS1 LASP1 LBR LCP1 LDHA LDHB LGALS1 LGALS3 LGALS4 LIMS1 LLGL2 LMAN2 LMNA LONP1 LPCAT1
LPCAT2 LRBA LRPPRC LRRC59 LRRC8C LSM12 LSM3 LTN1 LYPLA1 LYPLA2 M6PR MACF1 MACROD1 MACROH2A1 MAP3K3 MAP3K8 MAP4 MAP7 MAPK1 MAPK3 MAPK8 MAPRE1 MARCKS MARCKSL1 MARK2
MARS1 MATR3 MBNL1 MCM2 MCM3 MCM4 MCM5 MCM6 MCM7 MDH2 MDN1 MED14 MEMO1 MIF MINPP1 MOGS MPP1 MROH1 MRPL13 MRPL19 MRPL43 MRPS23 MRPS28 MRPS34 MRPS6
MRTO4 MSH2 MSN MTA2 MTHFD1 MVB12A MX1 MYBBP1A MYD88 MYH10 MYH11 MYH14 MYH9 MYL12A MYL12B MYL4 MYL6 MYL6B MYO18A MYO1B MYO1C MYO1D MYO1E MYO1F MYO6
NAA15 NAA38 NACA NADSYN1 NAP1L1 NAP1L4 NAPA NAPG NARS1 NAT10 NCAPG NCBP1 NCKAP1 NCKAP1L NCSTN NDUFA2 NDUFA5 NDUFA9 NDUFS1 NDUFS3 NDUFV2 NECAP2 NEDD4 NEK9 NHERF1
NHP2 NIBAN1 NIF3L1 NIPSNAP1 NIPSNAP2 NME1 NME2 NOMO1 NONO NOP56 NOP58 NPEPPS NPM1 NQO1 NRDC NSDHL NSF NSUN2 NTPCR NUCLEOLIN NUDC NUDT21 NUDT4 NUMA1 NUP155
NUP188 NUP205 NUP210 NUP214 NUP93 OGDH OGDHL OLA1 OPA1 OPLAH OSBP OTUB1 OTULINL OXSR1 P4HB PA2G4 PABPC1 PABPC3 PABPC4 PAFAH1B2 PAFAH1B3 PAICS PARP1 PCBP1 PCBP2
PCBP3 PCK2 PCM1 PCMT1 PCNA PDAP1 PDCD10 PDCD5 PDCD6 PDCD6IP PDHA1 PDHB PDIA3 PDIA4 PDIA6 PDLIM5 PDS5A PDXK PDZD8 PELP1 PFDN2 PFKFB2 PFKM PFKP PFN1
PGAM1 PGAM5 PGK1 PGM2 PHACTR4 PHB1 PHB2 PHGDH PHLDB1 PI4KA PICALM PIGS PIK3R2 PIN1 PIP PIP4K2C PITPNB PKLR PKM PKN2 PLA2G4A PLAA PLCB3 PLCD3 PLEC
PLEK2 PLIN3 PLLP PLOD1 PLS1 PLS3 PMVK PNP POLD1 POLR1C POLR2C POTEE PPA1 PPA2 PPIA PPIB PPID PPIH PPIL1 PPP1CA PPP1CB PPP1CC PPP2CA PPP2CB PPP2R1A
PPP2R2A PPP2R2D PPT1 PRDX1 PRDX2 PRDX3 PRDX6 PRKACA PRKACB PRKAG1 PRKAR2A PRKCA PRKCB PRKCD PRKDC PRMT1 PRMT5 PRPF19 PRPF3 PRPF4 PRPF40A PRPF8 PRPS2 PRR4 PRRC2C
PRXL2A PSMA1 PSMA2 PSMA3 PSMA4 PSMA5 PSMA6 PSMA7 PSMB1 PSMB2 PSMB3 PSMB5 PSMB6 PSMC1 PSMC3 PSMC4 PSMC5 PSMC6 PSMD1 PSMD11 PSMD12 PSMD13 PSMD14 PSMD2 PSMD3
PSMD6 PSMD7 PSMD9 PSME3 PSMG1 PSMG2 PTBP1 PTER PTGES2 PTGES3 PTK2B PTPN11 PTPN23 PTPN9 PUF60 PUM1 PUS1 PYCR1 PYGB QARS QKI RAB10 RAB11A RAB11B RAB1A
RAB35 RAB5A RAB5B RAB5C RAB6A RAB7A RAB8A RABL6 RAC1 RAC2 RACK1 RAD21 RAE1 RALA RALB RALY RAN RANBP1 RAP1B RAP2B RAP2C RARS1 RAVER1 RBBP4 RBM12
RBM14 RBM3 RBM4 RBMX RCC1 RCC2 RELB REPS1 RFC4 RHEB RHOC RNF2 RNH1 RNPEP RPA1 RPA2 RPL10 RPL10A RPL11 RPL12 RPL13 RPL13A RPL14 RPL15 RPL17
RPL18 RPL21 RPL22 RPL23 RPL23A RPL24 RPL27A RPL28 RPL29 RPL3 RPL30 RPL31 RPL32 RPL35 RPL36 RPL38 RPL4 RPL5 RPL6 RPL7 RPL7A RPL8 RPLP0 RPLP2 RPN1
RPN2 RPS10 RPS11 RPS13 RPS14 RPS15 RPS15A RPS16 RPS18 RPS19 RPS2 RPS20 RPS21 RPS23 RPS24 RPS25 RPS26 RPS27 RPS28 RPS3 RPS3A RPS4X RPS5 RPS6 RPS6KA1
RPS6KA2 RPS6KA3 RPS7 RPS8 RPS9 RPSA RRAS RRM1 RSL1D1 RSU1 RTCB RTRAF RUVBL1 RUVBL2 S100A7 S100A8 S100A9 SAR1A SAR1B SARNP SARS1 SART3 SCAMP3 SCCPDH SCFD2
SCP2 SCRIB SCYL1 SDCBP SDHA SDHB SEC22B SEC23A SEC23B SEC24C SEC31A SEC61B SEC63 SEPTIN11 SEPTIN2 SEPTIN7 SEPTIN9 SERBP1 SERPINB1 SERPINB6 SERPINB8 SERPINH1 SET SF1 SF3A1
SF3A3 SF3B1 SF3B3 SFPQ SFXN1 SFXN3 SGPL1 SGTA SH3BP1 SHMT2 SIN3A SIPA1 SLC1A5 SLC25A1 SLC25A12 SLC25A13 SLC25A24 SLC25A3 SLC25A5 SLC2A1 SLC3A2 SLC7A5 SLK SMAP2 SMARCA4
SMARCA5 SMARCB1 SMCHD1 SMG1 SNAP23 SNAPIN SND1 SNRNP200 SNRNP70 SNRPA SNRPA1 SNRPB SNRPD1 SNRPD2 SNRPD3 SNRPE SNRPF SNU13 SNW1 SNX2 SNX3 SNX5 SORBS1 SPTAN1 SPTBN1
SQOR SRI SRM SRP14 SRP54 SRP68 SRP72 SRP9 SRPK1 SRPRA SRSF1 SRSF3 SRSF6 SRSF9 SSB SSBP1 SSRP1 ST13 ST13P4 STARD10 STAT1 STAT3 STAT5B STAU1 STIP1
STMN1 STOM STON2 STRN3 STX4 STX7 STXBP2 STXBP3 STXBP5 SUB1 SUN2 SUPT16H SUPT5H SURF4 SYK SYNCRIP SYNE1 TAB2 TAF10 TAF13 TAGLN2 TALDO1 TARDBP TARS1 TBC1D4
TCERG1 TCP1 TECR TERF2 TESK1 TFAM TFRC TGM2 TIA1 TIAL1 TIMM44 TIMM50 TK1 TKFC TKT TLN1 TMED10 TMEM109 TMEM33 TMOD2 TMOD3 TMPO TMX1 TNFRSF1A TNPO1
TNPO2 TOMM34 TOP1 TP53I3 TPD52 TPD52L2 TPI1 TPM1 TPM3 TPP1 TPR TPT1 TRAF2 TRAP1 TRIM25 TRIM28 TRIP13 TSPAN8 TTC39B TTC9C TTLL12 TUBA1A TUBA1B TUBA1C TUBA3C
TUBAL3 TUBB TUBB1 TUBB2A TUBB3 TUBB4A TUBB4B TUBB6 TUBB8 TUFM TXN TYMS U2AF1 UBA1 UBA7 UBAP2L UBC UBE2L3 UBE2M UBE2N UBE2NL UBE2O UBE3C UBL5 UBQLN1
UBR4 UBR5 UBXN1 UCK2 UGDH UNC45A UPF1 UQCRC2 USP15 USP39 VAC14 VAMP8 VAPA VARS1 VASP VCAM1 VCL VCP VDAC1 VDAC2 VIM VPS26A VPS28 VPS35 VPS45
VPS4B VPS51 VSNL1 VTA1 WASF2 WASHC5 WDR1 WDR11 WDR77 XPO1 XPO4 XPO5 XPO7 XPOT XRCC4 XRCC5 XRCC6 YBX1 YBX3 YES1 YTHDF2 YWHAB YWHAE YWHAG YWHAH
YWHAQ YWHAZ ZC3H15 ZC3HC1 ZMPSTE24 ZNFX1 ZW10 ZWILCH ZYX

Gene set: PFKL
phosphofructokinase, liver. This gene encodes the liver (L) subunit of an enzyme that catalyzes the conversion of D-fructose 6-phosphate to D-fructose 1,6-bisphosphate, which is a key step in glucose metabolism (glycolysis). This enzyme is a tetramer that may be composed of different subunits encoded by distinct genes in different tissues. Alternative splicing results in multiple transcript variants. [provided by RefSeq, Mar 2014] (NCBI Entrez Gene Database, 5211)
Link: http://www.ncbi.nlm.nih.gov/gene/5211
